Organism: Bos taurus
Source: Gene Ontology annotations
Aspect: biological process
Evidence codes: IBA biological aspect of ancestor

Genes annotated directly (2):
- OTUD7A (OTU deubiquitinase 7A): involved in, IBA
- ZRANB1 (zinc finger RANBP2-type containing 1): involved in, IBA

GO term: protein deubiquitination involved in ubiquitin-dependent protein catabolic process
The removal of one or more ubiquitin groups from a protein as part of a process of ubiquitin-dependent protein catabolism.
Identifier: GO:0071947
Parent terms: is a protein deubiquitination; part of ubiquitin-dependent protein catabolic process
